Organism: Homo sapiens
Source: BloodGen3 blood transcription modules
Method: co-expression across 16 blood transcriptome conditions

Genes (25):
CFH, CARD6, CYYR1, CD274, FFAR3, PFKFB2, KCNMA1, CCNA1, LOC730249, KCNE1, FAM110B, MUC1, LOC731823, C4BPA, ETV7, HS.224794, HS.561679, HSD3B7, SLC51A, EBI3, SLAMF8, SOCS1, AP3B2, SCN9A, HGF

Module: M16.76
Module aggregate: A33
